# synaptic vesicle membrane organization

Organism: Homo sapiens
Source: miEAA, miRPathDB GO Biological process mature

microRNAs (1):
- hsa-miR-423-5p
